Organism: Mus musculus
Source: Gene Ontology annotations
Aspect: biological process
Evidence codes: TAS traceable author statement

Genes annotated directly (1):
- Lrat (lecithin-retinol acyltransferase (phosphatidylcholine-retinol-O-acyltransferase)): acts upstream of or within, TAS PMID:11108736

GO term: 1,2-diacyl-sn-glycero-3-phosphocholine metabolic process
The chemical reactions and pathways involving any 1,2-diacyl-sn-glycero-3-phosphocholine, the compounds most commonly designated lecithin.
Identifier: GO:0006653
Synonyms: 1,2-diacyl-sn-glycero-3-phosphocholine metabolism
Parent terms: is a phosphatidylcholine metabolic process
